beta-alanine biosynthetic process
Rattus norvegicus, Gene Ontology annotations

The chemical reactions and pathways resulting in the formation of beta-alanine (3-aminopropanoic acid), an achiral amino acid and an isomer of alanine. It occurs free (e.g. in brain) and in combination (e.g. in pantothenate) but it is not a constituent of proteins.

Identifier: GO:0019483
Synonyms: beta-alanine anabolism; beta-alanine biosynthesis; beta-alanine formation; beta-alanine synthesis
Parent terms: is a amino acid biosynthetic process; is a non-proteinogenic amino acid biosynthetic process
Aspect: biological process
Evidence codes: IBA biological aspect of ancestor; IDA direct assay; IEA electronic annotation; ISO sequence orthology; ISS sequence or structural similarity; TAS traceable author statement

Genes annotated directly (3):
- Upb1 (beta-ureidopropionase 1): involved in, IDA PMID:7626590; TAS PMID:8449931; ISS; IBA; 2 more
- Dpyd (dihydropyrimidine dehydrogenase): involved in, IEA
- Dpys (dihydropyrimidinase): involved in, IDA PMID:8307005
